Set: CP50-MEL-B
Species: Homo sapiens
Database: Harmonizome dataset COSMIC Cell Line Gene Mutation Profiles
Description: cell line derived from skin (Catalogue of Somatic Mutations In Cancer)
Set type: cell line
Association: gene-cell line associations by mutation of gene in cell line
Measurement: gene mutation by data aggregation

Genes (210):
OBSCN, IFNA4, SLC25A12, HCN3, C7, CNTN6, KMT2D, MYO7B, CCT2, SALL4, NXPE1, CELSR2, VPS13D, MYO6, DAGLB, ADPRHL1, LRP2, OR12D3, GNA15, LPO, OR14K1, IL31RA, BRD1, PIK3R4, ACSL3,
LPIN3, TOP2B, TCF3, FYCO1, MUC16, SNX29, ALDH2, MCM2, KCNK2, SCNN1A, MUC4, NCKAP5, CPB1, ODAD2, FPR1, MARVELD3, FBN3, BCL9, AVPR1B, COL6A2, ATRIP, LRRN3, TERT, TTLL12, SGTB,
TRANK1, PKD2L1, FLG2, DNAH10, CCDC180, SARDH, ACSL1, ASCC3, IRGC, DNAAF3, PRDM11, TPR, CAVIN2, TSHR, APOBR, NLRP9, BTN3A1, LILRA4, PLXDC1, MTSS1, C5, EIF2AK4, EVC2, ZNF599, KRTAP5-2,
POLE, TRPS1, IRF2BP2, CACNA1I, APBB1IP, LILRA1, PLEKHA7, IL16, NRXN1, SLC24A3, PDYN, ROCK2, ZFYVE1, DOCK11, DDN, DCHS2, OR8B2, CCDC191, TNK2, HRH3, ABCB11, ANK3, SYTL2, NCOA2, KCNH1,
DLGAP3, FBN2, KRTAP5-7, EML5, KRT23, DNAI2, COL21A1, YEATS2, VWF, PLVAP, PTPRT, GRIN2B, CYB5R4, OR5AN1, SRP19, PALM3, DENND4B, CAMK1, OR8H1, TTBK1, PRDM9, ZNF606, PTEN, FOXN1, DOCK5,
DSG4, PCDHGB3, GMNC, PAX3, TMEM214, CATSPERB, DSG3, PRRC2B, FLG, NRXN2, ZNF676, ADAM22, ACKR3, KLHL14, RBPMS2, PCDHGA12, PCDHB16, SSX5, CDKN2A, KIF21B, ADIPOQ, GABRB1, MYO9A, GABRG3, NOS1,
SPTB, HPX, ACSS3, CSKMT, CNBD1, DIAPH1, CTC1, LCA5, SUFU, CPD, TINAG, CUBN, RIMS2, TRPM6, ZP1, FER1L6, TPTE, GSE1, UNC79, PRODH2, HEATR5A, BRAF, BCL11A, TMC2, MYO19,
EDEM3, ARPP21, GCN1, RCE1, EPHA7, ZNF528, CNTNAP2, PTPRS, AKAP10, MGAM, SLC41A3, IPMK, TTN, DCBLD2, ZNF2, TPH1, CCDC160, ADAM28, DCAKD, PRB2, MTMR11, PIK3CB, POLR1A, HYOU1, NDRG3,
NEK10, MRPS21, SLC1A6, DKK2, RIPK1, SLA, CACNA1A, PCDHB13, CDK13, ZC4H2
